Organism: Danio rerio
Source: FishEnrichr library GO Biological Process GeneRIF Predicted zscore
Set type: genes predicted for the term from their co-expression with genes already linked to it

Genes (89):
tlr5b, foxj1a, rgs2, ccdc80, mmp15a, fn1b, ehd1b, stat3, ift54, ahr2, krt8, gsdf, stat6, ift56, kif17, creb3l2, aspm, ahi1, fn1a, ttll3, pdgfrb, cdkl1, esr2a, hspg2, tcf21,
vclb, spry4, ctsk, casp2, prdm5, il6st, ltbp3, tnfrsf1a, cebpa, tlr5a, wt1b, acvrl1, cetn4, wee1, il4r.1, mafba, angptl1a, irf7, piezo1, dysf, mmp2, fosl2, nusap1, drc4, jdp2b,
dmrt1, daw1, mpeg1.1, mmp14b, socs3a, cxcl18b, ifi30a, dpt, ccbe1, ptges, piwil2, loxl3b, cftr, cep72, slc2a10, havcr1, mmp9, dnaaf4, ptpn6, tgfb1b, dusp6, egfra, grna, lyn, plxnb2a.1,
egr1, sycp1, sdc4, snx5, pgr, crispld2, mmp14a, flna, myh11a, wt1a, stk36, aldh1a2, gna12a, msna

Gene list: artery morphogenesis (GO:0048844)
